# Hic1 (hypermethylated in cancer 1)

Organism: Mus musculus
Source: DoRothEA, low-confidence levels D and E
Confidence scale: A (highest, curated) to E (lowest, predicted from motifs or co-expression)

Confidence D, negative mode of regulation (10):
- Atoh1 (atonal bHLH transcription factor 1)
- Ackr3 (atypical chemokine receptor 3)
- Epha2 (Eph receptor A2)
- Lrp8 (low density lipoprotein receptor-related protein 8, apolipoprotein e receptor)
- Fgfbp1 (fibroblast growth factor binding protein 1)
- Myc (Myc proto-oncogene, bHLH transcription factor)
- Vegfa (vascular endothelial growth factor A)
- Sirt1 (sirtuin 1)
- Vldlr (very low density lipoprotein receptor)
- E2f1 (E2F transcription factor 1)

Confidence D, positive mode of regulation (1):
Stat3
